Organism: Canis lupus familiaris
Source: Gene Ontology annotations
Aspect: biological process
Evidence codes: IEA electronic annotation

Genes annotated directly: involved in, IEA (4):
- TIA1 (TIA1 cytotoxic granule associated RNA binding protein)
- SSB (small RNA binding exonuclease protection factor La)
- DHX9 (DExH-box helicase 9)
- DDX1 (DEAD-box helicase 1)

GO term: protein localization to cytoplasmic stress granule
A process in which a protein is transported to, or maintained in, a location within a cytoplasmic stress granule.
Identifier: GO:1903608
Synonyms: protein localisation in cytoplasmic stress granule; protein localisation to cytoplasmic stress granule; protein localization in cytoplasmic stress granule
Parent terms: is a protein localization to organelle
